Disease: familial prostate carcinoma
Species: Homo sapiens
Database: GenCC gene-disease validity submissions
Identifier: MONDO:0023122

Genes (2):
- ATR (ATR checkpoint kinase): limited (autosomal dominant, Ambry Genetics)
- MAD1L1 (mitotic arrest deficient 1 like 1): limited (unknown, Labcorp Genetics (formerly Invitae)) PMID:36322655
